# Indoxyl sulfate

Organism: Homo sapiens
Source: DSigDB
Evidence: text mining of abstracts

Genes named with it (20):
- POLD4 (DNA polymerase delta 4, accessory subunit): PMID 23851293, 21747198, 21811066, 22326498, 22140126, 20047993
- STAT3 (signal transducer and activator of transcription 3): PMID 22889746, 22889746, 24614509, 24614509, 24601883, 24601883
- ABCA1 (ATP binding cassette subfamily A member 1): PMID 23851293, 21811066, 22326498, 22140126, 20937831, 20047993
- ICAM1 (intercellular adhesion molecule 1): PMID 24829798, 22922348, 22922348, 23201429, 23201429, 22056374
- EPHB2 (EPH receptor B2): PMID 21621512, 22326498, 22213462, 20534867, 22781707
- MAPK3 (mitogen-activated protein kinase 3): PMID 21747198, 22231736, 22213462, 22140126, 20818133
- KL (klotho): PMID 19955715, 21195930, 23085347, 21389697, 22237753, 22200425
- ACKR5 (atypical chemokine receptor 5): PMID 23085347, 23085347, 22326498, 22056374, 21245127, 20389059
- HBB (hemoglobin subunit beta): PMID 21891772, 22483453, 24564605, 24188099, 20338972
- HEBP1 (heme binding protein 1): PMID 23333765, 23496811, 23496811, 23702423, 23702423
- DECR1 (2,4-dienoyl-CoA reductase 1): PMID 23325087, 23201429, 20519374, 23702423, 23037589, 20818133
- NSG1 (neuronal vesicle trafficking associated 1): PMID 21426504, 22555846, 20534867, 22200425, 21832251, 23265586
- TP53 (tumor protein p53): PMID 21195930, 22200421, 20691162, 23201429, 22326498, 22555846
- IL6 (interleukin 6): PMID 24576840, 24179107, 24573455, 24751327, 24751327, 25051062
- SLC22A8 (solute carrier family 22 member 8): PMID 21611756, 22389425, 22992436, 21303967, 24614509, 24614509
- FGF23 (fibroblast growth factor 23): PMID 23485887, 23171504, 23171504, 25055363, 20172849, 20172849
- ALB (albumin): PMID 22086973, 24780467, 19755476, 22981405, 23044245, 23300093
- VCAM1 (vascular cell adhesion molecule 1): PMID 24829798, 22922348, 22056374, 22056374, 23408148, 20937831
- PTH (parathyroid hormone): PMID 22626821, 20649763, 23851293, 21891772, 25055363, 20884620
- TRAPPC9 (trafficking protein particle complex subunit 9): PMID 22200419, 21863063, 23337206, 24564605, 24188099
